CHLORPYRIFOS
Homo sapiens, DGIdb

Targets (5):
- VDR (vitamin D receptor): DTC
- CYP3A4 (cytochrome P450 family 3 subfamily A member 4): DTC
- PLK1 (polo like kinase 1): DTC
- TDP1 (tyrosyl-DNA phosphodiesterase 1): DTC
- NFE2L2 (NFE2 like bZIP transcription factor 2): DTC
